microRNA set: interleukin-6 receptor binding (GO:0005138)
Species: Homo sapiens
Database: miEAA, GO Annotations indirect mature

microRNAs (295):
hsa-let-7a-5p, hsa-let-7b-5p, hsa-let-7c-3p, hsa-let-7c-5p, hsa-let-7d-5p, hsa-let-7e-5p, hsa-let-7f-5p, hsa-let-7g-5p, hsa-let-7i-5p, hsa-miR-1-3p, hsa-miR-106a-5p, hsa-miR-106b-5p, hsa-miR-107, hsa-miR-1184, hsa-miR-122-5p, hsa-miR-1225-3p, hsa-miR-1233-3p, hsa-miR-124-3p, hsa-miR-1251-3p, hsa-miR-125a-3p, hsa-miR-125b-5p, hsa-miR-126-5p, hsa-miR-1277-3p, hsa-miR-1277-5p, hsa-miR-129-5p,
hsa-miR-1292-3p, hsa-miR-1297, hsa-miR-1303, hsa-miR-1304-3p, hsa-miR-1304-5p, hsa-miR-1307-3p, hsa-miR-130a-5p, hsa-miR-1323, hsa-miR-134-5p, hsa-miR-136-5p, hsa-miR-142-3p, hsa-miR-145-5p, hsa-miR-146a-5p, hsa-miR-146b-5p, hsa-miR-147a, hsa-miR-149-5p, hsa-miR-152-3p, hsa-miR-1537-3p, hsa-miR-155-5p, hsa-miR-17-3p, hsa-miR-17-5p, hsa-miR-181a-5p, hsa-miR-181b-5p, hsa-miR-181c-5p, hsa-miR-181d-5p,
hsa-miR-190a-3p, hsa-miR-190a-5p, hsa-miR-190b-5p, hsa-miR-1915-3p, hsa-miR-192-5p, hsa-miR-193b-5p, hsa-miR-202-3p, hsa-miR-203a-3p, hsa-miR-2052, hsa-miR-20a-5p, hsa-miR-20b-3p, hsa-miR-20b-5p, hsa-miR-215-5p, hsa-miR-218-5p, hsa-miR-219a-1-3p, hsa-miR-221-5p, hsa-miR-223-3p, hsa-miR-223-5p, hsa-miR-2276-5p, hsa-miR-2355-3p, hsa-miR-23a-3p, hsa-miR-23b-3p, hsa-miR-23c, hsa-miR-24-3p, hsa-miR-2467-5p,
hsa-miR-25-3p, hsa-miR-26a-5p, hsa-miR-26b-5p, hsa-miR-302a-3p, hsa-miR-302b-3p, hsa-miR-302c-3p, hsa-miR-302d-3p, hsa-miR-302e, hsa-miR-3064-5p, hsa-miR-3118, hsa-miR-3135b, hsa-miR-3137, hsa-miR-3164, hsa-miR-3177-5p, hsa-miR-3188, hsa-miR-32-5p, hsa-miR-329-3p, hsa-miR-331-5p, hsa-miR-335-3p, hsa-miR-335-5p, hsa-miR-338-3p, hsa-miR-34a-5p, hsa-miR-34b-3p, hsa-miR-34c-5p, hsa-miR-3616-5p,
hsa-miR-3619-3p, hsa-miR-362-3p, hsa-miR-363-3p, hsa-miR-3652, hsa-miR-365a-3p, hsa-miR-367-3p, hsa-miR-3691-3p, hsa-miR-372-3p, hsa-miR-373-3p, hsa-miR-377-3p, hsa-miR-3908, hsa-miR-3922-5p, hsa-miR-3924, hsa-miR-3941, hsa-miR-3942-5p, hsa-miR-3975, hsa-miR-4252, hsa-miR-4262, hsa-miR-4272, hsa-miR-4284, hsa-miR-4328, hsa-miR-4330, hsa-miR-4418, hsa-miR-4430, hsa-miR-4438,
hsa-miR-4455, hsa-miR-4458, hsa-miR-4465, hsa-miR-4469, hsa-miR-4473, hsa-miR-449b-3p, hsa-miR-4500, hsa-miR-4501, hsa-miR-4505, hsa-miR-450b-5p, hsa-miR-451a, hsa-miR-4529-5p, hsa-miR-4638-5p, hsa-miR-4650-3p, hsa-miR-4661-5p, hsa-miR-4678, hsa-miR-4695-3p, hsa-miR-4703-5p, hsa-miR-4720-3p, hsa-miR-4722-3p, hsa-miR-4726-3p, hsa-miR-4729, hsa-miR-4738-3p, hsa-miR-4753-3p, hsa-miR-4753-5p,
hsa-miR-4766-3p, hsa-miR-4768-5p, hsa-miR-4778-5p, hsa-miR-4782-5p, hsa-miR-4789-5p, hsa-miR-4793-5p, hsa-miR-4795-3p, hsa-miR-4795-5p, hsa-miR-4804-3p, hsa-miR-485-5p, hsa-miR-488-5p, hsa-miR-495-3p, hsa-miR-5010-3p, hsa-miR-5011-5p, hsa-miR-509-3-5p, hsa-miR-509-5p, hsa-miR-510-3p, hsa-miR-511-3p, hsa-miR-512-3p, hsa-miR-515-5p, hsa-miR-516b-5p, hsa-miR-518a-5p, hsa-miR-5195-3p, hsa-miR-5197-5p, hsa-miR-519d-3p,
hsa-miR-519d-5p, hsa-miR-519e-5p, hsa-miR-520a-3p, hsa-miR-520b-3p, hsa-miR-520c-3p, hsa-miR-520d-3p, hsa-miR-520e-3p, hsa-miR-520f-3p, hsa-miR-527, hsa-miR-548a-5p, hsa-miR-548ab, hsa-miR-548ad-5p, hsa-miR-548ae-3p, hsa-miR-548ae-5p, hsa-miR-548ah-3p, hsa-miR-548aj-3p, hsa-miR-548ak, hsa-miR-548am-3p, hsa-miR-548am-5p, hsa-miR-548ap-5p, hsa-miR-548aq-3p, hsa-miR-548aq-5p, hsa-miR-548ar-5p, hsa-miR-548as-5p, hsa-miR-548at-3p,
hsa-miR-548au-5p, hsa-miR-548av-5p, hsa-miR-548aw, hsa-miR-548ay-3p, hsa-miR-548ay-5p, hsa-miR-548b-5p, hsa-miR-548bb-5p, hsa-miR-548c-5p, hsa-miR-548d-5p, hsa-miR-548h-5p, hsa-miR-548i, hsa-miR-548j-3p, hsa-miR-548j-5p, hsa-miR-548k, hsa-miR-548l, hsa-miR-548o-3p, hsa-miR-548o-5p, hsa-miR-548p, hsa-miR-548w, hsa-miR-548x-3p, hsa-miR-548y, hsa-miR-551b-5p, hsa-miR-5580-5p, hsa-miR-5582-3p, hsa-miR-5589-3p,
hsa-miR-559, hsa-miR-561-5p, hsa-miR-5680, hsa-miR-5688, hsa-miR-5695, hsa-miR-5697, hsa-miR-570-3p, hsa-miR-5706, hsa-miR-573, hsa-miR-574-5p, hsa-miR-5787, hsa-miR-590-3p, hsa-miR-603, hsa-miR-6073, hsa-miR-6074, hsa-miR-615-3p, hsa-miR-619-5p, hsa-miR-630, hsa-miR-642a-5p, hsa-miR-649, hsa-miR-6499-3p, hsa-miR-6504-3p, hsa-miR-6504-5p, hsa-miR-6507-3p, hsa-miR-6509-5p,
hsa-miR-6515-3p, hsa-miR-653-5p, hsa-miR-6722-5p, hsa-miR-6727-3p, hsa-miR-6731-3p, hsa-miR-6741-3p, hsa-miR-6747-3p, hsa-miR-6749-3p, hsa-miR-676-3p, hsa-miR-676-5p, hsa-miR-6764-5p, hsa-miR-6765-5p, hsa-miR-6790-3p, hsa-miR-6807-5p, hsa-miR-6809-3p, hsa-miR-6818-5p, hsa-miR-6819-3p, hsa-miR-6820-3p, hsa-miR-6821-3p, hsa-miR-6833-3p, hsa-miR-6840-3p, hsa-miR-6842-3p, hsa-miR-6867-5p, hsa-miR-6877-3p, hsa-miR-6882-5p,
hsa-miR-6884-5p, hsa-miR-6890-3p, hsa-miR-6892-3p, hsa-miR-6894-5p, hsa-miR-7151-3p, hsa-miR-7154-3p, hsa-miR-7156-3p, hsa-miR-765, hsa-miR-766-5p, hsa-miR-7852-3p, hsa-miR-8054, hsa-miR-8068, hsa-miR-8485, hsa-miR-877-3p, hsa-miR-892a, hsa-miR-9-5p, hsa-miR-92a-3p, hsa-miR-92b-3p, hsa-miR-93-5p, hsa-miR-98-5p
